heme transmembrane transporter activity
Drosophila melanogaster, Gene Ontology annotations

Enables the transfer of heme from one side of a membrane to the other.

Identifier: GO:0015232
Synonyms: haem transporter activity
Parent terms: is a transmembrane transporter activity
Child terms with annotated genes: ABC-type heme transporter activity (3)
Aspect: molecular function
Evidence codes: IBA biological aspect of ancestor; IEA electronic annotation

Genes annotated directly (1):
- HisT (Histamine transporter): enables, IBA; IEA

Further genes annotated to more specific terms (3):
- CG7627 (uncharacterized protein)
- Hmt-1 (Heavy metal tolerance factor 1)
- Mrp5 (Multidrug resistance protein 5)
